Organism: Homo sapiens
Source: ChEA3 tissue library, cervix
Content: genes co-expressed with the factor in samples of this tissue

Co-expressed genes (300):
LSP1P3, OR5AC4P, OR5AK2, RP11-748L13.7, SIGLEC20P, TRAV28, USP9YP14, OR10Q2P, OR14K1, TRGVA, OR5AN2P, IGLC6, AC005176.1, BECN1P2, HMGN1P32, RP11-1059L18.1, RP11-499O7.4, RP11-640A1.4, RP6-14C6.3, RP11-21I4.4, RPL35AP18, RP11-178H8.3, HTR1A, RP11-846F4.14, LL0YNC03-29C1.1,
SIGLEC27P, AC006466.5, OR2AS1P, OR2W5, RP1-81D8.6, RP11-622A1.1, RP11-651K21.1, RP11-719K4.3, RP11-790I12.6, RPL39P, IGLVI-63, NEFLP1, OR6B1, PPATP2, RP11-98L5.5, RPL29P32, SDAD1P3, OR3A5P, RP11-97N10.1, RP11-160C18.5, AC245015.1, PABPC1L2B, RP11-507J18.1, OR5BB1P, RP11-19H6.1,
OR11H5P, RP11-618I10.4, FGF7P2, OR4A46P, RPS28P8, SERPINA15P, RBMY2BP, AC006022.4, AC007253.1, AC090625.1, AC093787.1, GRPEL2P3, HLFP1, OR11K2P, RBMY2AP, RBMY2CP, RBMY2DP, RBMY2NP, RP11-10F11.3, RP11-273P3.1, RP11-529I21.2, RPL30P16, SERF1AP1, TRMT112P5, FAM166AP2,
IGLV3-24, AC005255.5, OR10D5P, OR2T5, CTD-2210A23.1, RP4-673D20.5, AC005042.3, RP11-568J23.7, BNIP3P32, RP11-368M16.5, RP11-795J1.2, RP11-10F11.2, SEPTIN14P24, AL137164.1, RP11-810K23.7, OR5K3, KCNMB1, RP11-301A5.2, AC016561.1, TRAJ41, OR10Q1, OR5H7P, SPATA19, OR7E25P, GTF2IP22,
RP11-142C4.5, SAMD3, GCSHP1, RP4-736I12.1, KRT42P, AARS1P1, ABC12-47043100G14.2, ABC9-43961700F1.1, ABCB10P1, ABHD17AP8, AC002127.2, AC004386.3, AC004866.1, AC005042.1, AC005176.3, AC005357.1, AC005626.3, AC006070.12, AC006133.3, AC006133.7, AC006328.1, AC006335.10, AC006335.6, AC006366.3, AC006390.4,
AC006445.1, AC006499.9, AC006987.5, AC006989.2, AC007115.3, AC007274.2, AC007274.5, AC007322.1, AC007322.3, AC007322.5, AC007322.7, AC007742.3, AC007967.3, AC007967.4, AC008173.1, AC008622.1, AC008641.1, AC008746.10, AC008984.5, AC009121.1, AC009161.1, AC009237.13, LINC03052, AC009237.4, AC009237.5,
AC009237.6, AC009491.1, AC009491.2, AC009494.3, AC009892.2, AC009892.5, AC009892.9, AC009947.2, AC009965.1, AC010086.5, AC010141.1, AC010141.4, AC010141.6, AC010141.8, AC010153.3, AC010518.2, AC010518.3, AC010655.1, AC010731.6, AC011233.2, AC011380.1, AC011998.2, AC012005.2, AC012075.1, AC012363.1,
AC013269.5, AC013442.1, AC016694.2, AC016734.1, AC016907.2, AC016991.1, AC017019.1, AC018880.2, AC018892.8, AC018902.1, AC019185.3, AC022210.1, AC023128.2, AC023274.4, AC023274.6, AC024361.1, AC026449.1, AC037482.2, AC053503.2, AC055866.1, AC062016.1, AC063956.1, AC063956.2, AC068135.1, AC068287.1,
AC069499.1, AC073130.2, AC078899.4, AC079767.3, AC083939.1, AC084121.14, AC087499.8, AC087651.1, AC087651.2, AC091069.1, AC091304.1, AC092421.1, AC092601.1, AC092628.3, AC097463.2, AC098784.1, AC103563.2, AC103563.6, AC104389.1, AC104389.2, AC104581.1, AC105009.1, AC106883.1, AC114755.2, AC126407.1,
AC127391.3, AC133104.2, AC136896.2, AC151960.1, ACTR3BP1, ACTR3BP6, AE000659.41, AE000660.21, AF196972.10, AF228730.13, AF254982.2, AGGF1P5, AGGF1P6, AGKP1, AL049872.1, AL135842.1, AL138751.1, AL158839.1, AL162426.1, AL356135.1, AL645922.1, ALDH7A1P3, ALDH7A1P4, AMELY, AP000244.11,
AP000350.8, AP000435.3, AP000457.2, AP000567.27, AP001506.1, AP001888.1, APOBEC3AP1, ARAFP1, ARAFP3, ARL2BPP8, ARSDP1, ARSFP1, ATG4AP1, ATP5F1AP8, ATP5F1EP1, ATP5MGP5, ATP6V0E1P4, AZU1P1, BNIP3P18, BNIP3P2, BNIP3P23, BNIP3P31, BNIP3P34, BPY2, BPY2B,
BPY2C, BPY2DP, BRK1P2, LINC02914, C1QL1P1, CDRT15P5, C2orf69P3, C2orf69P4, CDRT15P2, CDX4, CDY1, CDY10P, CDY11P, CDY12P, CDY13P, CDY14P, CDY15P, CDY17P, CDY18P, CDY19P, CDY1B, CDY20P, CDY22P, CDY23P, CDY2A

Transcription factor: NEUROD6 (neuronal differentiation 6)
